# Hepatocellular carcinoma (fibrolamellar variant)

Organism: Homo sapiens
Source: Enrichr library Rare Diseases GeneRIF ARCHS4 Predictions
Set type: genes associated with a disease
Resource: https://www.ncbi.nlm.nih.gov/gene/about-generif

Genes (200):
ACLY, AHCY, AHSG, AJUBA, ALYREF, ARHGAP11A, ATIC, AURKB, B4GALT2, BSG, BUB1, BUB1B, CAD, CARM1, CBS, CBX2, CCDC86, CCNA2, CCNB1, CCNB2, CCNF, CCT3, CCT4, CCT5, CCT6A,
CCT7, CDC20, CDC25A, CDC25C, CDC6, CDCA5, CDCA8, CDK16, CKAP5, CSE1L, CTB-50L17.10, CTPS1, DAG1, DARS2, DEPDC1, DEPDC1B, DHCR7, DUSP9, E2F1, ECT2, EIF3C, EIF4G1, EIF5A, EPHB4, ESPL1,
ETV4, FANCI, FEN1, FGFR1, FGFR4, FKBP10, FOXM1, FRAS1, FZD7, G3BP1, GAPDH, GCN1, GINS1, GPC3, GPT2, H2AX, HCFC1, HJURP, HMGA1, HMGA2, HMGB3, HNRNPAB, HSPD1, ICMT, IGF2BP3,
ILF3, IMPDH2, INCENP, IPO4, IPO5, IQGAP3, JPT2, KDELR1, KHSRP, KIF11, KIF20A, KIF22, KIF23, KIF2C, KIF4A, KIFC1, KPNA2, KPNB1, LARP1, LIN28A, LIN28B, LMNB1, LMNB2, MCM2, MCM3,
MCM4, MCM7, MELK, MRPL37, MTHFD1, MYBBP1A, MYBL2, MYH10, NACC1, NCAPD2, NCAPG, NCAPG2, NCAPH, NCLN, NDC1, NOMO1, NONO, NT5DC2, NUP205, NUSAP1, NXN, PAICS, PARP1, PDIA4, PDIA6,
PFAS, PGAM1, PHB1, PHGDH, PIMREG, PLK1, PLK4, POC1A, POLD2, PPM1G, PRC1, PRKDC, PRMT1, PRMT5, PSAT1, PTBP1, PTK7, PYCR1, RAN, RANGAP1, RCC1, RCC2, RFWD3, RRM1, RRM2,
RRP1B, SACK1D, SAE1, SALL2, SEPHS1, SERBP1, SERPINH1, SF3B3, SHMT2, SKA3, SLC16A1, SLC39A14, SMARCC1, SMARCD1, SMO, SMPD4, SNRPA, SNRPB, SPAG5, SPINDOC, SSRP1, STIP1, SUPT16H, TCF3, TEAD2,
TEAD4, TICRR, TIMELESS, TK1, TMEM97, TOP2A, TPX2, TRAP1, TRIM28, TRIM71, TRIP6, TROAP, TSR1, TTLL12, TUBA1B, TUBB, TUBG1, UBFD1, USP22, VARS1, WDR5, XRCC5, XRCC6, YWHAE, ZBTB12
